Organism: Mus musculus
Source: MSigDB 2026.2.Mm, GO biological process

Members (120):
Acacb, Actn3, Adcy10, Adk, Adra1a, Adra1b, Adrb1, Agt, Aif1, Akap1, Akap6, Atp2a2, Atp2b4, Becn1, Bmp10, Camk2d, Casq1, Cav3, Ccn4, Cdk9, Cers1, Cmya5, Ctdp1, Dag1, Ddx39b,
Dmd, Ece1, Edn1, Ep300, Errfi1, Fbxo32, Fdps, Foxo1, Foxo3, Foxp1, G6pd2, G6pdx, Gata5, Glrx3, Gsk3a, Gsk3b, Gsn, Gtf2i, Gtf2ird1, Gtf2ird2, Hamp, Hamp2, Hand2, Hdac4, Igf1,
Igfbp5, Il10, Il10ra, Jarid2, Jund, Kcnn4, Klf4, Lmcd1, Lmna, Mef2a, Mef2c, Mlip, Mrgprd, Mrtfa, Mtor, Mtpn, Myh7, Mymk, Myocd, Myog, Nfatc1, Nfatc3, Nol3, Nos3, Notch1,
Nr3c1, Nr4a3, Oga, P2rx4, Pak1, Parp1, Parp2, Pde5a, Pde9a, Pi16, Pin1, Pin1rt1, Ppara, Pparg, Ppp3ca, Prkag3, Prkca, Ptk2, Rbm10, Rgs2, Rgs4, Rock1, Rock2, Scn5a, Selenon,
Sirt1, Slc25a4, Slc9a1, Smad3, Smad4, Srl, Stub1, Tead1, Tnfrsf1a, Tnfrsf1b, Tnnc1, Tnni1, Tnnt1, Tomm70a, Trim63, Trip10, Trpc3, Twf1, Yy1, Zfp418

Set: GOBP_REGULATION_OF_MUSCLE_ADAPTATION
regulation of muscle adaptation
Exact source: GO:0043502
